Curated Gene Ontology annotations of one organism
Evidence codes: IEP expression pattern; ISS sequence or structural similarity

molting cycle process (biological process, GO:0022404)
- CaMKI (Calcium/calmodulin-dependent protein kinase type 1): involved in, IEP PMID:24491503

calcium/calmodulin-dependent protein kinase activity (molecular function, GO:0004683)
- CaMKI: enables, ISS

protein serine kinase activity (molecular function, GO:0106310)
- CaMKI: enables, ISS

Organism: Macrobrachium nipponense
